Organism: Homo sapiens
Source: GTRD 20.06 (part 9 of 11)
Method: at least one ChIP-seq meta-cluster of the factor in the promoter, -1000 to +100 bp from the transcription start site

Bound genes, continued:
MTCO3P47 MTCO3P8 MTCP1 MTCYBP18 MTCYBP19 MTDH MTDHP1 MTDHP2 MTDHP3 MTDHP4 MTDHP5 MTERF1 MTERF2 MTERF3 MTERF4 MTF1 MTF2 MTFMT MTFP1 MTFR1 MTFR1L MTFR2 MTG1 MTG2 MTHFD1
MTHFD1L MTHFD2 MTHFD2L MTHFD2P1 MTHFD2P3 MTHFD2P7 MTHFR MTHFS MTHFSD MTIF2 MTIF3 MTLN MTM1 MTMR1 MTMR10 MTMR11 MTMR12 MTMR14 MTMR2 MTMR3 MTMR4 MTMR7 MTMR8 MTMR9 MTMR9LP
MTNAP1 MTND1P14 MTND1P15 MTND1P7 MTND2P38 MTND2P7 MTND3P10 MTND3P8 MTND4LP14 MTND4LP7 MTND4P15 MTND5P11 MTND5P2 MTNR1A MTNR1B MTO1 MTOR MTOR-AS1 MTPAP MTPN MTR MTRES1 MTREX MTRF1 MTRF1L
MTRF1LP1 MTRFR MTRR MTSS1 MTSS2 MTTP MTURN MTUS1 MTUS1-DT MTUS2 MTX1 MTX1LP MTX2 MTX3 MUC1 MUC12 MUC16 MUC17 MUC19 MUC20 MUC3A MUC4 MUC5AC MUC5B MUC6
MUCL3 MUL1 MUS81 MUTYH MVB12A MVB12B MVD MVK MVP MX1 MX2 MXD1 MXD3 MXD4 MXI1 MXRA5 MXRA7 MXRA8 MYADM MYADML MYADML2 MYB MYBBP1A MYBL1 MYBL2
MYBPC1 MYBPC2 MYBPH MYBPHL MYC MYCBP MYCBP2 MYCBP2-AS1 MYCBPAP MYCL MYCL-AS1 MYCN MYCNOS MYCNUT MYCT1 MYD88 MYDGF MYEF2 MYEOV MYG1 MYG1-AS1 MYH10 MYH11 MYH13 MYH14
MYH15 MYH16 MYH3 MYH7B MYH9 MYH9-DT MYL11 MYL12-AS1 MYL12A MYL12B MYL3 MYL4 MYL5 MYL6 MYL6B MYL6B-AS1 MYL7 MYLIP MYLK MYLK2 MYLK3 MYMK MYNN MYO10 MYO15A
MYO15B MYO18A MYO18B MYO19 MYO1A MYO1B MYO1B-AS1 MYO1C MYO1D MYO1E MYO1F MYO1G MYO1H MYO3A MYO3B-AS1 MYO5A MYO5B MYO5C MYO6 MYO7A MYO7B MYO9A MYO9B MYOC MYOCD
MYOD1 MYOF MYOM2 MYOM3 MYORG MYOT MYOZ1 MYOZ3 MYPOP MYRF MYRFL MYRIP MYSM1 MYT1 MYT1L MYZAP MZB1 MZF1 MZT1 MZT2A MZT2B N4BP1 N4BP2 N4BP2L1 N4BP2L2
N4BP3 NAA10 NAA11 NAA15 NAA16 NAA20 NAA25 NAA30 NAA35 NAA38 NAA40 NAA50 NAA50P2 NAA60 NAA80 NAAA NAALAD2 NAALADL1 NAALADL2 NAB1 NAB1P1 NAB2 NABP1 NABP2 NACA
NACA4P NACAD NACC1 NACC2 NADK NADK2 NADSYN1 NAE1 NAF1 NAGA NAGK NAGLU NAGPA NAGPA-AS1 NAGS NAIF1 NALCN NALF1 NALF2 NALT1 NAMPT NAMPT-AS1 NAMPTP1 NANOGNBP2 NANOGP3
NANOS1 NANOS3 NANP NANS NAP1L1 NAP1L1P1 NAP1L3 NAP1L4 NAP1L5 NAP1L6P NAPA NAPB NAPEPLD NAPG NAPRT NAPSA NAPSB NARF NARF-AS2 NARS1 NARS2 NASP NAT1 NAT10 NAT14
NAT16 NAT9 NATD1 NAV1 NAV2 NAV3 NAXD NAXD-AS1 NAXE NAXEP1 NBAS NBDY NBEA NBEAL1 NBEAL2 NBEAP4 NBN NBPF1 NBPF11 NBPF12 NBPF14 NBPF15 NBPF17P NBPF19 NBPF25P
NBPF26 NBPF3 NBPF9 NBR1 NBR2 NCALD NCAM1 NCAM1-AS2 NCAM2 NCAN NCAPD2 NCAPD3 NCAPG NCAPG2 NCAPH NCAPH2 NCBP1 NCBP2 NCBP2-AS1 NCBP2AS2 NCBP3 NCCRP1 NCDN NCEH1 NCF2
NCF4 NCF4-AS1 NCK1 NCK1-DT NCK2 NCKAP1 NCKAP1L NCKAP5 NCKAP5-AS2 NCKAP5L NCKIPSD NCLN NCMAP NCOA1 NCOA2 NCOA3 NCOA4 NCOA5 NCOA5LP NCOA6 NCOA7 NCOR1 NCOR2 NCR1 NCR2
NCR3 NCR3LG1 NCS1 NCSTN NDC1 NDC80 NDE1 NDE1P2 NDEL1 NDFIP1 NDFIP2 NDFIP2-AS1 NDN NDNF NDOR1 NDP NDP-AS1 NDRG1 NDRG2 NDRG3 NDRG4 NDST1 NDST2 NDST3 NDUFA1
NDUFA10 NDUFA11 NDUFA12 NDUFA13 NDUFA2 NDUFA3 NDUFA3P4 NDUFA5 NDUFA6 NDUFA6-DT NDUFA7 NDUFA8 NDUFA9 NDUFAB1 NDUFAB1P1 NDUFAF1 NDUFAF2 NDUFAF3 NDUFAF4 NDUFAF5 NDUFAF6 NDUFAF7 NDUFAF8 NDUFB1 NDUFB10
NDUFB10P2 NDUFB11 NDUFB1P2 NDUFB2 NDUFB2-AS1 NDUFB2P1 NDUFB3 NDUFB4 NDUFB4P1 NDUFB4P2 NDUFB4P6 NDUFB5 NDUFB6 NDUFB7 NDUFB8 NDUFB9 NDUFB9P1 NDUFC1 NDUFC2 NDUFC2-KCTD14 NDUFS1 NDUFS2 NDUFS3 NDUFS4 NDUFS5
NDUFS6 NDUFS7 NDUFS8 NDUFV1 NDUFV1-DT NDUFV2 NDUFV2-AS1 NDUFV2P1 NDUFV3 NEAT1 NEB NEBL NECAB1 NECAB2 NECAB3 NECAP1 NECAP2 NECTIN1 NECTIN1-AS1 NECTIN2 NECTIN3 NECTIN4 NEDD1 NEDD4 NEDD4L
NEDD8 NEDD8-MDP1 NEDD9 NEFH NEFHP2 NEFL NEFM NEGR1 NEIL1 NEIL2 NEIL3 NEK1 NEK10 NEK11 NEK2 NEK2-DT NEK3 NEK4 NEK4P2 NEK5 NEK6 NEK7 NEK8 NEK9 NELFA
NELFB NELFCD NELFE NELL1 NELL2 NEMF NEMP1 NEMP2 NEMP2-DT NENF NEO1 NEPRO-AS1 NES NET1 NETO1 NETO2 NEU1 NEU2 NEU3 NEU4 NEUID NEURL1 NEURL1-AS1 NEURL1B NEURL2
NEURL3 NEURL4 NEUROD1 NEUROD2 NEUROD4 NEUROG1 NEUROG2 NEUROG2-AS1 NEUROG3 NEXMIF NEXN NEXN-AS1 NF1 NF2 NFAM1 NFASC NFAT5 NFATC1 NFATC2 NFATC2IP NFATC3 NFATC4 NFE2 NFE2L1 NFE2L1-DT
NFE2L2 NFE2L3 NFE4 NFIA NFIA-AS1 NFIB NFIB-AS1 NFIC NFIL3 NFIX NFKB1 NFKB2 NFKBIA NFKBIB NFKBID NFKBIE NFKBIL1 NFKBIZ NFRKB NFS1 NFU1 NFX1 NFXL1 NFYA NFYB
NFYC NGDN NGEF NGF NGF-AS1 NGFR NGFR-AS1 NGLY1 NGRN NGRNP4 NHEJ1 NHERF1 NHERF2 NHLH2 NHLRC1 NHLRC2 NHLRC3 NHLRC4 NHP2 NHS NHSL1 NHSL2 NHSL3 NIBAN1 NIBAN2
NIBAN3 NICN1 NICOL1 NID1 NID2 NIF3L1 NIFK NIFK-AS1 NIFKP1 NIFKP2 NIFKP5 NIM1K NIN NINJ1 NINJ2 NINJ2-AS1 NINL NIP7 NIPA1 NIPA2 NIPAL1 NIPAL2 NIPAL3 NIPAL4 NIPBL
NIPSNAP1 NIPSNAP2 NIPSNAP3A NIPSNAP3B NISCH NIT1 NIT2 NKAIN1 NKAIN2 NKAIN3 NKAIN4 NKAP NKAPD1 NKAPL NKAPP1 NKD1 NKD2 NKG7 NKILA NKIRAS1 NKIRAS2 NKPD1 NKRF NKTR NKX1-1
NKX2-1 NKX2-2 NKX2-3 NKX2-4 NKX2-5 NKX2-6 NKX2-8 NKX3-1 NKX3-2 NKX6-1 NKX6-2 NKX6-3 NLE1 NLGN1 NLGN2 NLGN3 NLGN4X NLK NLN NLRC3 NLRC4 NLRC5 NLRP1 NLRP11 NLRP12
NLRP14 NLRP2 NLRP3 NLRP4 NLRP6 NLRP7 NLRX1 NMB NMD3 NME1 NME1-NME2 NME2 NME3 NME4 NME5 NME6 NME7 NME8 NME9 NMI NMNAT1 NMNAT2 NMNAT3 NMRAL1 NMRAL2P
NMRK1 NMRK2 NMT1 NMT2 NMU NMUR1 NNAT NNMT NNT NOA1 NOAZFP NOB1 NOC2L NOC2LP1 NOC3L NOC4L NOCT NOD1 NOD2 NODAL NOG NOL10 NOL11 NOL12 NOL3
NOL4 NOL4L NOL4L-AS1 NOL4L-DT NOL6 NOL7 NOL8 NOL9 NOLC1 NOM1 NOMO1 NOMO2 NOMO3 NONO NOP10 NOP14 NOP16 NOP2 NOP35P1 NOP53 NOP53-AS1 NOP56 NOP58 NOP9 NOPCHAP1
NORAD NOS1 NOS1AP NOS2 NOS2P1 NOS2P4 NOS3 NOSIP NOSTRIN NOTCH1 NOTCH2 NOTCH2NLA NOTCH3 NOTCH4 NOTO NOTUM NOVA1 NOVA1-DT NOVA2 NOX4 NOX5 NOXA1 NOXO1 NPAP1 NPAP1P4
NPAS1 NPAS2 NPAS3 NPAS4 NPAT NPB NPBWR2 NPC1 NPC1L1 NPC2 NPDC1 NPEPPS NPEPPSP1 NPFFR1 NPFFR2 NPHP1 NPHP3 NPHP3-ACAD11 NPHP3-AS1 NPHP4 NPHS1 NPHS2 NPIPB2 NPL NPLOC4
NPM1 NPM1P39 NPM2 NPM3 NPNT NPPA NPPA-AS1 NPPB NPPC NPR1 NPR2 NPR3 NPRL2 NPRL3 NPS NPSR1 NPTN NPTX1 NPTX2 NPTXR NPW NPY NPY1R NPY2R NPY5R
NQO1 NQO1-DT NQO2 NQO2-AS1 NR0B1 NR0B2 NR1D1 NR1D2 NR1H2 NR1H3 NR1I2 NR1I3 NR2C1 NR2C2 NR2C2AP NR2E1 NR2E3 NR2F1 NR2F1-AS1 NR2F2 NR2F2-AS1 NR2F6 NR3C1 NR3C1P1 NR3C2
NR4A1 NR4A2 NR4A3 NR5A1 NR5A2 NR6A1 NRARP NRAS NRAV NRBF2 NRBP1 NRBP2 NRCAM NRDC NRDE2 NREP NREP-AS1 NREPP2 NRF1 NRG1 NRG2 NRG3 NRG4 NRGN NRIP1
NRIP3 NRIP3-DT NRK NRL NRM NRN1 NRN1L NRP1 NRP2 NRROS NRSN1 NRSN2 NRSN2-AS1 NRTN NRXN1 NRXN1-DT NRXN2 NRXN3 NSA2 NSD1 NSD2 NSD3 NSDHL NSFL1C NSG1
NSG2 NSL1 NSMAF NSMCE1 NSMCE1-DT NSMCE2 NSMCE3 NSMCE4A NSMF NSRP1 NSRP1P1 NSUN2 NSUN3 NSUN4 NSUN5 NSUN5P2 NSUN6 NSUN7 NT5C NT5C1A NT5C1B NT5C2 NT5C3A NT5C3AP1 NT5C3B
NT5DC1 NT5DC1P2 NT5DC2 NT5DC3 NT5DC4 NT5E NT5M NTAN1 NTAN1P2 NTAQ1 NTF3 NTF4 NTHL1 NTM NTMT1 NTN1 NTN3 NTN4 NTN5 NTNG1 NTNG2 NTPCR NTRK1 NTRK2 NTRK3
NTS NTSR1 NTSR2 NUAK1 NUAK2 NUB1 NUBP1 NUBP2 NUBPL NUCB1 NUCB1-AS1 NUCB2 NUCKS1 NUCLEOLIN NUDC NUDCD1 NUDCD2 NUDCD3 NUDT1 NUDT10 NUDT11 NUDT12 NUDT13 NUDT14 NUDT15
NUDT16 NUDT16-DT NUDT16L1 NUDT16L2P NUDT17 NUDT18 NUDT19 NUDT19P4 NUDT19P5 NUDT19P6 NUDT2 NUDT21 NUDT22 NUDT3 NUDT4 NUDT5 NUDT6 NUDT7 NUDT8 NUDT9 NUF2 NUFIP1 NUFIP2 NUGGC NUMA1
NUMA1-AS1 NUMBL NUP107 NUP133 NUP153 NUP155 NUP160 NUP188 NUP205 NUP210 NUP214 NUP35 NUP37 NUP42 NUP43 NUP50 NUP50-DT NUP54 NUP58 NUP62 NUP62CL NUP85 NUP88 NUP93 NUP93-DT
NUP98 NUPR1 NUPR2 NUS1 NUSAP1 NUTF2 NUTF2P5 NUTM1 NUTM2A-AS1 NUTM2B-AS1 NVL NWD2 NXF1 NXF3 NXN NXNL2 NXPE3 NXPH1 NXPH2 NXPH3 NXPH4 NXT1 NXT2 NYAP1 NYNRIN
OAF OARD1 OAS1 OAS2 OAS3 OASL OASL2P OAT OAZ1 OAZ2 OAZ3 OBI1 OBI1-AS1 OBSCN OBSCN-AS1 OBSL1 OC90 OCA2 OCEL1 OCIAD1 OCIAD2 OCLN OCRL OCSTAMP ODAD1
ODAD2 ODAD3 ODAD4 ODC1 ODF2 ODF2-AS1 ODF2L ODR4 OFD1 OFD1P17 OGA OGDH OGDHL OGFOD1 OGFOD2 OGFOD3 OGFR OGFR-AS1 OGFRL1 OGG1 OGN OGT OIP5 OIP5-AS1 OLA1
OLA1P2 OLAH OLFM1 OLFM2 OLFM3 OLFML2A OLFML2B OLFML3 OLIG1 OLIG2 OLIG3 OLMALINC OLR1 OMA1 OMP ONECUT1 ONECUT2 ONECUT3 OOEP OOEP-AS1 OPA1 OPA3 OPCML OPHN1 OPLAH
OPN3 OPN4 OPRD1 OPRK1 OPRL1 OPRM1 OPTC OPTN OR10AA1P OR10AD1 OR10AE3P OR10G7 OR10P1 OR10Y1P OR11A1 OR11L1 OR13C8 OR1AB1P OR1F2P OR1J2 OR1R1 OR1X5P OR2B11 OR2L6P OR2M4
OR2W1 OR2W1-AS1 OR4F13P OR4G11P OR51A2 OR51A9P OR51T1 OR52S1P OR5BH1P OR6B2 OR6P1 OR7A19P OR7A5 OR7E108P OR7E14P OR7E156P OR7E23P OR7E47P OR7M1P OR8B8 OR8G2P OR8J2 OR8J3 OR8K4P OR8X1P
ORAI1 ORAI2 ORAI3 ORC1 ORC2 ORC3 ORC4 ORC5 ORC6 ORM2 ORMDL1 ORMDL1P1 ORMDL2 ORMDL3 OS9 OSBP OSBP2 OSBPL10 OSBPL10-AS1 OSBPL11 OSBPL1A OSBPL3 OSBPL5 OSBPL6 OSBPL7
OSBPL8 OSBPL9 OSCAR OSCP1 OSER1 OSER1-DT OSGEP OSGEPL1 OSGEPL1-AS1 OSGIN1 OSGIN2 OSM OSMR OSR1 OSR2 OST4 OSTC OSTCP1 OSTF1 OSTM1 OSTM1-AS1 OSTN-AS1 OTOA OTOF OTOG
OTOP1 OTOP1P1 OTOP2 OTP OTUB1 OTUB2 OTUD1 OTUD3 OTUD4 OTUD5 OTUD6B OTUD6B-AS1 OTUD7A OTUD7B OTULIN OTULIN-DT OTULINL OTX1 OTX2 OVCA2 OVCH1 OVGP1 OVOL1 OVOL1-AS1 OVOL2
OVOL3 OVOS2P OXA1L OXA1L-DT OXCT1 OXCT2 OXCT2P1 OXER1 OXGR1 OXLD1 OXNAD1 OXR1 OXSM OXSR1 OXT OXTR P2RX1 P2RX2 P2RX4 P2RX5 P2RX5-TAX1BP3 P2RX6 P2RX7 P2RY1 P2RY10
P2RY11 P2RY12 P2RY13 P2RY14 P2RY2 P2RY6 P2RY8 P3H1 P3H2 P3H2-AS1 P3H3 P3H4 P4HA1 P4HA2 P4HA3 P4HA3-AS1 P4HB P4HTM PA2G4 PAAF1 PABIR1 PABIR2 PABIR3 PABPC1 PABPC1L
PABPC4 PABPC5 PABPC5-AS1 PABPN1 PABPN1L PACC1 PACRG PACRG-AS1 PACRG-AS3 PACRGL PACS1 PACS2 PACSIN1 PACSIN2 PACSIN3 PADI1 PADI2 PADI3 PADI4 PADI6 PAEP PAF1 PAFAH1B1 PAFAH1B2 PAFAH1B2P2
PAFAH1B3 PAFAH2 PAG1 PAGE2 PAGE4 PAGR1 PAH PAICS PAIP1 PAIP2 PAIP2B PAK1 PAK1IP1 PAK2 PAK3 PAK4 PAK5 PAK6-AS1 PALB2 PALD1 PALLD PALM PALM2 PALM2AKAP2 PALM3
PALMD PALS1 PALS2 PAM PAM16 PAMR1 PAN2 PAN3 PANK1 PANK1-AS1 PANK2 PANK3 PANK3P1 PANK4 PANO1 PANX1 PANX2 PANX3 PAOX PAPLN PAPOLA PAPOLB PAPOLG PAPSS1 PAPSS2
PAQR3 PAQR4 PAQR5 PAQR5-DT PAQR6 PAQR7 PAQR8 PAQR9 PAQR9-AS1 PARAIL PARD3 PARD3B PARD6A PARD6B PARD6G PARD6G-AS1 PARG PARGP1 PARK7 PARL PARLP1 PARLP2 PARM1 PARN PARP1
PARP10 PARP11 PARP12 PARP14 PARP15 PARP16 PARP2 PARP3 PARP4 PARP6 PARP8 PARP9 PARPBP PARS2 PART1 PARVA PARVB PARVG PASD1 PASK PATJ PATL1 PATL1-DT PATL2 PATZ1
PAWR PAWRP1 PAX1 PAX2 PAX3 PAX5 PAX6 PAX7 PAX8 PAX8-AS1 PAX9 PAXBP1 PAXBP1-AS1 PAXIP1 PAXIP1-DT PBDC1 PBK PBLD PBRM1 PBX1 PBX1-AS1 PBX2 PBX3 PBX4 PBXIP1
PC PCARE PCAT19 PCAT5 PCAT7 PCBD1 PCBD2 PCBP1 PCBP1-AS1 PCBP2 PCBP3 PCBP4 PCCA PCCB PCDH1 PCDH10 PCDH10-DT PCDH12 PCDH15 PCDH17 PCDH18 PCDH19 PCDH7 PCDH8 PCDH9
PCDHA10 PCDHA11 PCDHA13 PCDHA2 PCDHA3 PCDHA4 PCDHA5 PCDHAC1 PCDHAC2 PCDHB1-AS1 PCDHGA10 PCDHGA11 PCDHGA2 PCDHGA3 PCDHGA7 PCDHGA8 PCDHGB1 PCDHGB2 PCDHGB4 PCDHGB5 PCDHGB6 PCDHGB7 PCDHGC3 PCDHGC4 PCED1A
PCED1B PCED1B-AS1 PCED1CP PCF11 PCGF1 PCGF2 PCGF3 PCGF3-AS1 PCGF3-AS2 PCGF5 PCGF6 PCID2 PCIF1 PCK1 PCK2 PCLAF PCLO PCM1 PCMT1 PCMTD1 PCMTD2 PCNA PCNAP4 PCNP PCNPP2
PCNT PCNX1 PCNX2 PCNX3 PCNX4 PCNX4-DT PCOLCE PCOLCE-AS1 PCOLCE2 PCOTH PCP2 PCP4 PCP4L1 PCSK1 PCSK1N PCSK2 PCSK4 PCSK5 PCSK6 PCSK6-AS1 PCSK7 PCSK9 PCTP PCYOX1 PCYOX1L
PCYT1A PCYT1B PCYT2 PDAP1 PDCD1 PDCD10 PDCD11 PDCD1LG2 PDCD2 PDCD2L PDCD2P1 PDCD4 PDCD5 PDCD6 PDCD6IP PDCD6IPP2 PDCD7 PDCL PDCL2 PDCL3 PDE11A PDE1A PDE1B PDE2A PDE2A-AS1
PDE3A PDE3B PDE4A PDE4B PDE4C PDE4D PDE4D-AS1 PDE4DIP PDE4DIPP6 PDE5A PDE6B PDE6D PDE6G PDE7A PDE7B PDE7B-AS1 PDE8A PDE8B PDE9A PDF PDGFA PDGFA-DT PDGFB PDGFC PDGFD
PDGFRA PDGFRB PDGFRL PDHA1 PDHA2 PDHB PDHX PDIA2 PDIA3 PDIA4 PDIA5 PDIA6 PDIK1L PDK1 PDK2 PDK3 PDK4 PDLIM1 PDLIM2 PDLIM3 PDLIM4 PDLIM5 PDLIM7 PDP1 PDP2
PDPK1 PDPN PDPR PDPR2P PDRG1 PDS5A PDS5B PDSS1 PDSS2 PDX1 PDXDC1 PDXDC2P PDXDC2P-NPIPB14P PDXK PDXP PDXP-DT PDYN PDYN-AS1 PDZD11 PDZD2 PDZD4 PDZD7 PDZD8 PDZD9 PDZK1
PDZK1IP1 PDZPH1P PDZRN3 PDZRN4 PEA15 PEAK1 PEAK3 PEAR1 PEBP1 PEBP4 PEBP4-AS1 PECAM1 PECR PEDS1 PEDS1-UBE2V1 PEF1 PEG10 PEG13 PEG3 PELATON PELI1 PELI2 PELI3 PELO PELO-AS1
PELP1 PELP1-DT PEMT PENK PENK-AS1 PEPD PER1 PER2 PER3 PERM1 PERP PES1 PET100 PET117 PEX1 PEX10 PEX11A PEX11B PEX11G PEX12 PEX13 PEX14 PEX16 PEX19 PEX2
PEX26 PEX3 PEX39 PEX5 PEX5L PEX6 PEX7 PFAS PFDN1 PFDN2 PFDN4 PFDN4P3 PFDN5 PFDN6 PFKFB2 PFKFB3 PFKFB3-AS1 PFKFB4 PFKL PFKM PFKP PFKP-DT PFN1 PFN2 PFN4
PFPLP PGA3 PGAM1 PGAM1P11 PGAM1P5 PGAM1P6 PGAM2 PGAM3P PGAM4 PGAM5 PGAP1 PGAP2 PGAP3 PGAP4 PGAP6 PGBD1 PGBD2 PGBD4 PGBD4P4 PGBD5 PGCKA1 PGD PGF PGGHG PGGT1B
PGK1 PGLS PGLS-DT PGLYRP1 PGLYRP2 PGLYRP4 PGM1 PGM2 PGM2L1 PGM3 PGM5 PGM5P2 PGM5P3-AS1 PGP PGPEP1 PGPEP1L PGR PGRMC1 PGRMC2 PGS1 PHACTR1 PHACTR2 PHACTR3 PHACTR3-AS1 PHACTR4
PHAF1 PHAX PHB1 PHB1P14 PHB2 PHC1 PHC2 PHC3 PHETA1 PHETA2 PHEX-AS1 PHF1 PHF10 PHF11 PHF12 PHF13 PHF14 PHF19 PHF2 PHF20 PHF20L1 PHF21A PHF21B PHF23 PHF24
PHF3 PHF5A PHF6 PHF7 PHF8 PHGDH PHIP PHKA1 PHKA2 PHKB PHKG1 PHKG2 PHLDA1 PHLDA1-AS1 PHLDA2 PHLDA3 PHLDB1 PHLDB2 PHLDB3 PHLPP1 PHLPP2 PHOSPHO1 PHOSPHO2 PHOX2A PHOX2B-AS1
PHPT1 PHRF1 PHTF1 PHTF2 PHYH PHYHD1 PHYHIP PHYHIPL PHYKPL PI16 PI3 PI4K2A PI4K2B PI4KA PI4KAP1 PI4KB PIANP PIAS1 PIAS2 PIAS3 PIAS4 PIBF1 PICALM PICART1 PICK1
PICSAR PID1 PIDD1 PIERCE1 PIERCE2 PIEZO1 PIEZO1-AS1 PIEZO2 PIF1 PIGA PIGB PIGBOS1 PIGC PIGF PIGG PIGH PIGK PIGL PIGM PIGN PIGO PIGO-AS1 PIGP PIGQ PIGR
PIGS PIGT PIGU PIGV PIGW PIGX PIGY PIGZ PIH1D1 PIH1D2 PIK3AP1 PIK3C2A PIK3C2B PIK3C2G PIK3C3 PIK3CA PIK3CA-DT PIK3CB PIK3CD PIK3CD-AS1 PIK3CD-AS2 PIK3CG PIK3IP1 PIK3R1 PIK3R2
PIK3R3 PIK3R4 PIK3R5 PIK3R5-DT PIK3R6 PIKFYVE PILRA PILRB PIM1 PIM2 PIM3 PIMREG PIN1 PIN1-DT PIN4 PINCR PINK1 PINK1-AS PINLYP PINX1 PIP4K2A PIP4K2B PIP4K2C PIP4P1 PIP4P2
PIP5K1A PIP5K1B PIP5K1C PIP5KL1 PIPOX PIPSL PIR PIRAT1 PISD PITHD1 PITPNA PITPNA-AS1 PITPNB PITPNC1 PITPNM1 PITPNM2 PITPNM2-AS1 PITPNM3 PITRM1 PITX1 PITX1-AS1 PITX2 PITX3 PIWIL1 PIWIL2
PIWIL4 PIWIL4-AS1 PJA1 PJA2 PJVK PKD1 PKD1-AS1 PKD1L1 PKD1L2 PKD1P6 PKD2 PKD2L2 PKDCC PKDREJ PKHD1L1 PKIA PKIA-AS1 PKIB PKIG PKM PKMP3 PKMYT1 PKN1 PKN2 PKN2-AS1
PKN3 PKNOX1 PKNOX2 PKNOX2-DT PKP1 PKP2 PKP3 PKP4 PKP4-AS1 PLA1A PLA2G10P1 PLA2G12A PLA2G15 PLA2G1B PLA2G2C PLA2G2F PLA2G3 PLA2G4A PLA2G4B PLA2G4C PLA2G4D PLA2G4E PLA2G4E-AS1 PLA2G4F PLA2G5
PLA2G6 PLA2G7 PLA2R1 PLAA PLAAT1 PLAAT3 PLAAT4 PLAAT5 PLAC8 PLAC8L1 PLAC9 PLAC9P1 PLAG1 PLAG1P1 PLAGL1 PLAGL2 PLAT PLAU PLAUR PLB1 PLBD1 PLBD1-AS1 PLBD2 PLCB1-IT1 PLCB2
PLCB3 PLCB4 PLCD1 PLCD3 PLCD4 PLCE1 PLCE1-AS2 PLCG1 PLCG1-AS1 PLCH1 PLCH2 PLCL1 PLCL2 PLCXD1 PLCXD2 PLCXD3 PLCZ1 PLD1 PLD2 PLD3 PLD4 PLD5 PLD6 PLEC PLEK
PLEK2 PLEKHA1 PLEKHA2 PLEKHA3 PLEKHA4 PLEKHA5 PLEKHA6 PLEKHA7 PLEKHA8 PLEKHA8P1 PLEKHB1 PLEKHB2 PLEKHD1 PLEKHF1 PLEKHF2 PLEKHG1 PLEKHG2 PLEKHG3 PLEKHG4 PLEKHG4B PLEKHG5 PLEKHG6 PLEKHH1 PLEKHH2 PLEKHH3
PLEKHJ1 PLEKHM1 PLEKHM1P1 PLEKHM2 PLEKHM3 PLEKHN1 PLEKHO1 PLEKHO2 PLG PLGRKT PLIN1 PLIN2 PLIN3 PLIN4 PLIN5 PLK1 PLK2 PLK3 PLK4 PLK5 PLLP PLOD1 PLOD2 PLOD3 PLP1
PLP2 PLPBP PLPP1 PLPP2 PLPP3 PLPP4 PLPP5 PLPP7 PLPPR1 PLPPR2 PLPPR3 PLPPR4 PLPPR5 PLPPR5-AS1 PLRG1 PLS1 PLS3 PLSCR1 PLSCR2 PLSCR3 PLSCR4 PLTP PLVAP PLXDC1 PLXDC2
PLXNA1 PLXNA2 PLXNA3 PLXNA4 PLXNB1 PLXNB2 PLXNB3 PLXNC1 PLXNC1-AS1 PLXND1 PM20D1 PM20D2 PMAIP1 PMEL PMEPA1 PMF1 PMF1-BGLAP PMFBP1 PML PMM1 PMP22 PMPCA PMPCB PMS1 PMS2
PMS2CL PMS2P1 PMS2P2 PMS2P3 PMS2P4 PMS2P7 PMVK PNCK PNISR PNKD PNKP PNLDC1 PNLIPRP2 PNMA1 PNMA2 PNMA3 PNMA5 PNMA8A PNMA8B PNMA8C PNMT PNN PNN-AS1 PNO1 PNOC
PNP PNPLA1 PNPLA2 PNPLA3 PNPLA4 PNPLA5 PNPLA6 PNPLA7 PNPLA8 PNPO PNPT1 PNRC1 PNRC1-DT PNRC2 POC1A POC1B-GALNT4 POC5 PODN PODNL1 PODXL PODXL2 POF1B POFUT1 POFUT2 POFUT3
POFUT4 POGK POGLUT1 POGLUT2 POGLUT3 POGZ POLA1 POLA2 POLB POLD1 POLD2 POLD3 POLD4 POLDIP2 POLDIP3 POLE POLE2 POLE3 POLE4 POLE4P1 POLG POLG-DT POLG2 POLH POLI
POLK POLL POLM POLN POLQ POLR1A POLR1B POLR1C POLR1E POLR1F POLR1G POLR1H POLR1HASP POLR2B POLR2C POLR2D POLR2E POLR2F POLR2F-AS1 POLR2G POLR2H POLR2I POLR2J POLR2J2 POLR2J2-UPK3BL1
POLR2J3-UPK3BL2 POLR2J4 POLR2K POLR2L POLR2M POLR3A POLR3B POLR3C POLR3D POLR3DP1 POLR3E POLR3F POLR3G POLR3GL POLR3H POLR3K POLRMT POLRMTP2 POM121 POM121C POM121L12 POM121L13P POM121L2 POM121L3P POMC
POMGNT1 POMGNT2 POMK POMP POMT1 POMT2 POMZP3 PON1 PON2 PON3 POP1 POP4 POP5 POP7 POPDC1 POPDC1-AS1 POPDC3 POR PORCN PORCN-DT POT1 POTEA POTEC POTEE POTEF
POTEH POU2AF1 POU2AF3 POU2F1 POU2F2 POU2F3 POU3F1 POU3F2 POU3F3 POU3F4 POU4F1 POU4F2 POU5F1 POU5F1P4 POU6F1 POU6F2 POU6F2-AS1 PPA1 PPA2 PPAN PPAN-P2RY11 PPARA PPARD PPARG PPARGC1A
PPARGC1B PPAT PPATP1 PPCDC PPCS PPDPF PPDPFL PPEF1 PPEF2 PPFIA1 PPFIA2 PPFIA3 PPFIA4 PPFIBP1 PPFIBP2 PPHLN1 PPIA PPIAP10 PPIAP56 PPIAP68 PPIB PPIC PPID PPIE PPIEL
PPIF PPIG PPIH PPIL1 PPIL2 PPIL3 PPIL4 PPIL6 PPIP5K2 PPL PPM1A PPM1B PPM1D PPM1E PPM1F PPM1G PPM1H PPM1J PPM1K PPM1K-DT PPM1L PPM1M PPM1N PPME1 PPOX
PPP1CA PPP1CB PPP1CC PPP1R10 PPP1R11 PPP1R12A PPP1R12A-AS1 PPP1R12B PPP1R12C PPP1R13B PPP1R13B-DT PPP1R13L PPP1R14A PPP1R14B PPP1R14B-AS1 PPP1R14C PPP1R14D PPP1R15A PPP1R15B PPP1R16A PPP1R16B PPP1R18 PPP1R1A PPP1R1B PPP1R1C
PPP1R2 PPP1R21 PPP1R26 PPP1R26-AS1 PPP1R26P1 PPP1R27 PPP1R2B PPP1R35 PPP1R35-AS1 PPP1R36 PPP1R37 PPP1R3B PPP1R3C PPP1R3D PPP1R3E PPP1R3F PPP1R3G PPP1R42 PPP1R7 PPP1R8 PPP1R9A PPP1R9A-AS1 PPP1R9B PPP2CA PPP2CB
PPP2R1A PPP2R1B PPP2R2A PPP2R2B PPP2R2C PPP2R2D PPP2R3A PPP2R3B PPP2R3C PPP2R5A PPP2R5B PPP2R5C PPP2R5CP PPP2R5D PPP2R5E PPP3CA PPP3CA-DT PPP3CB PPP3CB-AS1 PPP3CC PPP3R1 PPP3R2 PPP4C PPP4R1 PPP4R2
PPP4R3A PPP4R3B PPP4R3B-DT PPP4R4 PPP5C PPP5D1P PPP6C PPP6R1 PPP6R2 PPP6R3 PPRC1 PPT1 PPT2 PPT2-EGFL8 PPTC7 PPWD1 PPY PQBP1 PRAC1 PRAC2 PRADC1 PRADX PRAF2 PRAG1 PRAM1
PRAME PRAME-AS PRAMENP PRANCR PRAP1 PRC1 PRC1-AS1 PRCC PRCD PRCP PRCPP1 PRDM1 PRDM10 PRDM10-DT PRDM11 PRDM12 PRDM14 PRDM15 PRDM16 PRDM16-DT PRDM2 PRDM4 PRDM5 PRDM6 PRDM6-AS1
PRDM7 PRDM8 PRDM8-AS1 PRDM9 PRDX1 PRDX2 PRDX3 PRDX4 PRDX5 PRDX6 PREB PRECSIT PRELID1 PRELID1P1 PRELID1P7 PRELID2 PRELID3A PRELID3B PRELID3BP5 PREP PREP-AS1 PREPL PREX1 PREX2 PRF1
PRH1 PRH1-PRR4 PRICKLE1 PRICKLE2 PRICKLE2-DT PRICKLE3 PRICKLE4 PRIM1 PRIM2 PRIMA1 PRIMPOL PRKAA1 PRKAA2 PRKAB1 PRKAB1-AS1 PRKAB2 PRKACA PRKACB PRKACG PRKAG1 PRKAG2 PRKAG2-AS2 PRKAG3 PRKAR1A PRKAR1B
PRKAR1B-AS1 PRKAR1B-AS2 PRKAR2A PRKAR2A-AS1 PRKAR2B PRKCA PRKCB PRKCD PRKCE PRKCG PRKCH PRKCH-AS1 PRKCI PRKCQ PRKCQ-AS1 PRKCSH PRKCZ PRKCZ-AS1 PRKCZ-DT PRKD1 PRKD2 PRKD3 PRKD3-DT PRKDC PRKG1
PRKG1-AS1 PRKG2 PRKN PRKRA PRKRIP1 PRKX PRKY PRLHR PRLR PRM2 PRMT1 PRMT2 PRMT2IP PRMT3 PRMT5 PRMT5-DT PRMT6 PRMT7 PRMT8 PRMT9 PRNP PROB1 PROC PROCA1 PROCR
PRODH2 PRODHLP PROK1 PROK2 PROKR1 PROM1 PROM2 PRORP PRORSD1P PROS1 PROSER1 PROSER2 PROSER2-AS1 PROSER3 PROX1 PROX1-AS1 PRP4K PRPF18 PRPF19 PRPF3 PRPF31 PRPF38A PRPF38B PRPF39 PRPF39-DT
PRPF4 PRPF40A PRPF40B PRPF6 PRPF8 PRPH PRPH2 PRPS1 PRPS1L1 PRPS2 PRPSAP1 PRPSAP2 PRR11 PRR12 PRR13 PRR14 PRR14L PRR15 PRR15L PRR16 PRR18 PRR19 PRR20G PRR22 PRR23A
PRR23C PRR23E PRR25 PRR27 PRR29 PRR29-AS1 PRR3 PRR35 PRR36 PRR4 PRR5 PRR5-ARHGAP8 PRR5L PRR7 PRRC1 PRRC2A PRRC2B PRRC2C PRRG1 PRRG2 PRRG3 PRRG4 PRRT1 PRRT1B PRRT2
PRRT3 PRRT3-AS1 PRRT4 PRRX1 PRRX2 PRRX2-AS1 PRSS12 PRSS16 PRSS21 PRSS22 PRSS23 PRSS27 PRSS29P PRSS3 PRSS30P PRSS35 PRSS36 PRSS38 PRSS3P4 PRSS41 PRSS47P PRSS51 PRSS53 PRSS55 PRSS56
PRSS57 PRSS8 PRTFDC1 PRTG PRTN3 PRUNE1 PRUNE2 PRX PRXL2A PRXL2B PRXL2C PSAP PSAT1 PSCA PSD PSD2 PSD2-AS1 PSD3 PSD3-AS1 PSD4 PSEN1 PSEN2 PSENEN PSG11 PSG2
PSG4 PSG5 PSIP1 PSKH1 PSKH2 PSMA1 PSMA2 PSMA3 PSMA3-AS1 PSMA4 PSMA5 PSMA6 PSMA7 PSMA8 PSMB1 PSMB10 PSMB2 PSMB3 PSMB4 PSMB5 PSMB6 PSMB7 PSMB8 PSMB8-AS1 PSMB9
PSMC1 PSMC2 PSMC3 PSMC3IP PSMC4 PSMC5 PSMC6 PSMD1 PSMD10 PSMD11 PSMD12 PSMD12P1 PSMD13 PSMD14 PSMD14-DT PSMD2 PSMD2P1 PSMD3 PSMD4 PSMD5 PSMD6 PSMD7 PSMD7-DT PSMD8 PSMD8P1
PSMD9 PSME1 PSME2 PSME2P4 PSME3 PSME3IP1 PSME4 PSMF1 PSMG1 PSMG2 PSMG3 PSMG3-AS1 PSMG4 PSORS1C1 PSPC1 PSPH PSRC1 PSTK PSTPIP1 PSTPIP2 PTAFR PTAR1 PTBP1 PTBP2 PTBP3
PTCD1 PTCD2 PTCD3 PTCH1 PTCH2 PTCHD1 PTCHD3 PTCHD4 PTCRA PTDSS1 PTDSS2 PTEN PTENP1 PTENP1-AS PTER PTF1A PTGDR PTGDR2 PTGDS PTGER1 PTGER2 PTGER3 PTGER4 PTGES PTGES2
PTGES2-DT PTGES3 PTGES3L PTGES3L-AARSD1 PTGES3P4 PTGFR PTGFRN PTGIR PTGIS PTGR1 PTGR2 PTGR3 PTGS1 PTGS2 PTH1R PTH2 PTH2R PTHLH PTK2 PTK2B PTK6 PTK7 PTMA PTMAP5 PTMS
PTN PTOV1 PTOV1-AS1 PTOV1P1 PTP4A1 PTP4A2 PTP4A3 PTPA PTPDC1 PTPMT1 PTPN1 PTPN11 PTPN12 PTPN13 PTPN14 PTPN18 PTPN2 PTPN20 PTPN21 PTPN22 PTPN23 PTPN23-DT PTPN3 PTPN4 PTPN5
PTPN6 PTPN7 PTPN9 PTPRA PTPRB PTPRC PTPRCAP PTPRD PTPRD-AS1 PTPRD-DT PTPRE PTPRF PTPRG PTPRG-AS1 PTPRH PTPRJ PTPRK PTPRM PTPRN PTPRN2 PTPRO PTPRR PTPRS PTPRT PTPRT-DT
PTPRU PTPRVP PTPRZ1 PTRH1 PTRH2 PTRHD1 PTS PTTG1 PTTG1IP PTTG1IP2 PTX3 PUDP PUDPP3 PUF60 PUM1 PUM2 PUM3 PURA PURB PURG PURPL PUS1 PUS10 PUS3 PUS7
PUS7L PUSL1 PVALB PVALEF PVR PVRIG PVT1 PWP1 PWWP2A PWWP2B PWWP3A PWWP3B PXDC1 PXDN PXDNL PXK PXMP2 PXMP4 PXN PXN-AS1 PXT1 PXYLP1 PYCARD PYCARD-AS1 PYCR1
PYCR2 PYCR3 PYDC1 PYGB PYGL PYGM PYGO1 PYGO2 PYHIN1 PYM1 PYROXD1 PYROXD2 PYURF PYY PYY2 PZP QARS1 QDPR QKI QNG1 QPCT QPCTL QPRT QRFP QRFPR
QRICH1 QRICH2 QRSL1 QRSL1P1 QSER1 QSOX1 QSOX2 QTGAL QTMAN QTMAN-AS1 QTRT1 QTRT2 R3HCC1 R3HCC1L R3HDM1 R3HDM2 R3HDM2-DT R3HDM4 R3HDML R3HDML-AS1 RAB10 RAB11A RAB11B RAB11B-AS1 RAB11FIP1
RAB11FIP2 RAB11FIP3 RAB11FIP4 RAB11FIP5 RAB12 RAB13 RAB14 RAB15 RAB17 RAB17-DT RAB18 RAB19 RAB1A RAB1B RAB20 RAB21 RAB22A RAB23 RAB24 RAB25 RAB26 RAB27A RAB27B RAB28 RAB29
RAB2A RAB2B RAB30 RAB30-DT RAB31 RAB32 RAB33A RAB33B RAB33B-AS1 RAB34 RAB35 RAB35-AS1 RAB36 RAB37 RAB38 RAB39A RAB39B RAB3A RAB3B RAB3C RAB3D RAB3GAP1 RAB3GAP2 RAB3IL1 RAB3IP
RAB3IP-DT RAB40AL RAB40B RAB40C RAB41 RAB42 RAB43 RAB44 RAB4A RAB4A-AS1 RAB4B RAB5A RAB5B RAB5C RAB5IF RAB6A RAB6B RAB6C RAB6D RAB7A RAB7B RAB8A RAB8B RAB9A RAB9B
RAB9BP1 RABAC1 RABEP1 RABEP2 RABEPK RABGAP1 RABGAP1L RABGAP1L-AS1 RABGAP1L-DT RABGEF1 RABGGTA RABGGTB RABIF RABL2A RABL2B RABL3 RABL6 RAC1 RAC1P7 RAC1P8 RAC2 RAC3 RACGAP1 RACK1 RAD1
RAD17 RAD18 RAD21 RAD21-AS1 RAD21L1 RAD23A RAD23B RAD50 RAD51 RAD51-AS1 RAD51AP1 RAD51AP2 RAD51B RAD51C RAD51D RAD52 RAD54B RAD54L RAD54L2 RAD9A RAD9B RADIL RADX RAE1 RAET1E
RAET1E-AS1 RAET1G RAET1K RAET1L RAF1 RAG1 RAG2 RAI1 RAI1-AS1 RAI14 RAI2 RALA RALB RALBP1 RALBP1P1 RALGAPA1 RALGAPA1P1 RALGAPA2 RALGAPB RALGDS RALGPS1 RALGPS2 RALY RALYL RAMAC
RAMP1 RAMP2 RAMP2-AS1 RAN RANBP1 RANBP10 RANBP17 RANBP2 RANBP3 RANBP3-DT RANBP3L RANBP6 RANBP9 RANGAP1 RANGRF RAP1A RAP1B RAP1GAP RAP1GAP2 RAP1GDS1 RAP2A RAP2B RAP2C RAP2C-AS1 RAP2CP1
RAPGEF1 RAPGEF2 RAPGEF3 RAPGEF4 RAPGEF4-AS1 RAPGEF5 RAPGEF6 RAPGEFL1 RAPH1 RAPSN RARA RARA-AS1 RARB RARG RARRES1 RARRES2 RARRES2P10 RARRES2P5 RARRES2P6 RARRES2P9 RARS1 RARS2 RASA1 RASA2 RASA2-IT1
RASA3 RASA4 RASA4B RASAL1 RASAL2 RASAL2-AS1 RASAL3 RASD1 RASD2 RASEF RASGEF1A RASGEF1B RASGEF1C RASGRF1 RASGRF1-AS1 RASGRF2 RASGRP1 RASGRP2 RASGRP3 RASGRP4 RASIP1 RASL10A RASL10B RASL11A RASL11B
RASL12 RASSF1 RASSF1-AS1 RASSF10 RASSF2 RASSF3 RASSF3-AS1 RASSF4 RASSF5 RASSF6 RASSF7 RASSF8 RASSF8-AS1 RASSF9 RAVER1 RAVER2 RAX RAX2 RB1 RB1-DT RB1CC1 RBAK RBAK-RBAKDN RBAKDN RBBP4
RBBP4P3 RBBP5 RBBP6 RBBP7 RBBP8 RBBP8NL RBBP9 RBCK1 RBFA RBFADN RBFOX1 RBFOX2 RBFOX3 RBIS RBKS RBL1 RBL2 RBM10 RBM11 RBM12 RBM12B RBM12B-AS1 RBM12B-DT RBM14 RBM14-RBM4
RBM15 RBM15-AS1 RBM15B RBM17 RBM18 RBM19 RBM20 RBM22 RBM23 RBM24 RBM25 RBM26 RBM26-AS1 RBM27 RBM27-POU4F3 RBM28 RBM3 RBM33 RBM33-DT RBM34 RBM38 RBM39 RBM39P1 RBM4 RBM41
RBM42 RBM43 RBM44 RBM45 RBM46 RBM46-AS1 RBM47 RBM47-AS1 RBM48 RBM4B RBM5 RBM5-AS1 RBM6 RBM7 RBM8A RBMS1 RBMS2 RBMS3 RBMS3-AS3 RBMX RBMX2 RBMXL1 RBMXL2 RBP1 RBP2
RBP3 RBP4 RBP5 RBP7 RBPJ RBPJL RBPMS RBPMS-AS1 RBPMS2 RBSN RBX1 RC3H1 RC3H1-DT RC3H2 RCAN1 RCAN2 RCAN2-DT RCAN3 RCBTB1 RCBTB2 RCC1 RCC1L RCC2 RCC2-AS1 RCC2P5
RCCD1 RCE1 RCHY1 RCL1 RCN1 RCN2 RCN3 RCOR1 RCOR2 RCOR3 RCSD1 RDH10 RDH10-AS1 RDH11 RDH12 RDH13 RDH14 RDH5 RDH8 RDM1 RDM1P5 RDUR RDX RDXP1 REC114
REC8 RECK RECQL RECQL4 RECQL5 REDIC1 REEP1 REEP2 REEP3 REEP4 REEP5 REEP6 REL REL-DT RELA RELB RELCH RELL1 RELL2 RELN RELT REM1 REN RENBP REPIN1
REPIN1-AS1 REPS1 REPS2 RER1 RERE RERG RESF1 RESP18 REST RET RETN RETREG1 RETREG1-AS1 RETREG2 RETREG3 RETSAT REV1 REV3L REX1BD REXO1 REXO2 REXO4 REXO5 RF02164 RFC1
RFC2 RFC3 RFC4 RFC5 RFESD RFFL RFK RFKP3 RFKP6 RFNG RFPL2 RFPL4AP1 RFT1 RFTN1 RFTN2 RFWD3 RFX1 RFX2 RFX2-AS1 RFX3 RFX4 RFX5 RFX5-AS1 RFX6 RFX7
RFX8 RFXANK RFXAP RGCC RGL1 RGL2 RGL3 RGL4 RGMA RGMB RGMB-AS1 RGN RGP1 RGPD2 RGPD3 RGPD5 RGPD8 RGR RGS1 RGS10 RGS11 RGS12 RGS13 RGS14 RGS16
RGS17 RGS18 RGS19 RGS2 RGS20 RGS22 RGS3 RGS4 RGS5 RGS6 RGS7 RGS7BP RGS8 RGS9 RGS9BP RGSL1 RHAG RHBDD1 RHBDD2 RHBDD3 RHBDF1 RHBDF2 RHBDL1 RHBDL2 RHBDL3
RHBG RHCE RHCG RHD RHEB RHEBL1 RHEX RHNO1 RHO RHOA RHOB RHOBTB1 RHOBTB2 RHOBTB2-AS1 RHOBTB3 RHOC RHOD RHOF RHOG RHOH RHOJ RHOQ RHOT1 RHOT1P1 RHOT2
RHOU RHOV RHOXF1-AS1 RHOXF1P1 RHOXF1P2 RHPN1 RHPN1-AS1 RHPN2 RIBC1 RIBC2 RIC1 RIC3 RIC3-DT RIC8A RIC8B RICTOR RIDA RIF1 RIGI RIIAD1 RILP RILPL1 RILPL2 RIMBP2 RIMKLA
RIMKLB RIMOC1 RIMS1 RIMS2 RIMS3 RIMS4 RIN1 RIN2 RIN3 RING1 RINL RINT1 RIOK1 RIOK2 RIOK3 RIOX1 RIOX2 RIPK1 RIPK2 RIPK3 RIPK4 RIPOR1 RIPOR2 RIPOR3 RIPPLY2
RIPPLY3 RIT1 RITA1 RLBP1 RLF RLIG1 RLIM RLIMP3 RLN1 RLN2 RLN3 RMC1 RMDN1 RMDN2 RMDN3 RMI1 RMI2 RMND1 RMND5A RMND5B RMP24 RMP64 RMRP RN7SK RN7SKP107
RN7SKP110 RN7SKP114 RN7SKP12 RN7SKP130 RN7SKP134 RN7SKP140 RN7SKP141 RN7SKP143 RN7SKP15 RN7SKP152 RN7SKP160 RN7SKP168 RN7SKP175 RN7SKP183 RN7SKP186 RN7SKP190 RN7SKP192 RN7SKP195 RN7SKP210 RN7SKP22 RN7SKP223 RN7SKP235 RN7SKP239 RN7SKP250 RN7SKP258
RN7SKP273 RN7SKP276 RN7SKP292 RN7SKP37 RN7SKP46 RN7SKP55 RN7SKP57 RN7SKP64 RN7SKP76 RN7SKP80 RN7SKP9 RN7SKP92 RN7SL1 RN7SL105P RN7SL111P RN7SL116P RN7SL126P RN7SL138P RN7SL145P RN7SL146P RN7SL156P RN7SL160P RN7SL165P RN7SL172P RN7SL174P
RN7SL176P RN7SL178P RN7SL181P RN7SL182P RN7SL183P RN7SL187P RN7SL192P RN7SL2 RN7SL200P RN7SL208P RN7SL209P RN7SL211P RN7SL23P RN7SL241P RN7SL248P RN7SL251P RN7SL254P RN7SL263P RN7SL266P RN7SL275P RN7SL284P RN7SL288P RN7SL3 RN7SL304P RN7SL30P
RN7SL319P RN7SL322P RN7SL326P RN7SL328P RN7SL32P RN7SL337P RN7SL33P RN7SL340P RN7SL346P RN7SL352P RN7SL357P RN7SL363P RN7SL364P RN7SL36P RN7SL371P RN7SL376P RN7SL380P RN7SL383P RN7SL38P RN7SL391P RN7SL395P RN7SL399P RN7SL426P RN7SL441P RN7SL443P
RN7SL446P RN7SL448P RN7SL451P RN7SL471P RN7SL472P RN7SL473P RN7SL474P RN7SL477P RN7SL480P RN7SL482P RN7SL483P RN7SL488P RN7SL492P RN7SL497P RN7SL498P RN7SL49P RN7SL4P RN7SL505P RN7SL513P RN7SL521P RN7SL525P RN7SL535P RN7SL538P RN7SL541P RN7SL554P

Factor: KMT2A (lysine methyltransferase 2A)
